microRNA set: p53-Dependent G1/S DNA damage checkpoint
Species: Homo sapiens
Database: miEAA, miRPathDB Reactome mature

microRNAs (39):
hsa-miR-100-5p hsa-miR-10b-5p hsa-miR-1180-3p hsa-miR-130a-3p hsa-miR-130b-3p hsa-miR-144-5p hsa-miR-148a-3p hsa-miR-185-5p hsa-miR-186-5p hsa-miR-200a-3p hsa-miR-200c-5p hsa-miR-208a-3p hsa-miR-208b-3p hsa-miR-212-3p hsa-miR-223-3p hsa-miR-26a-5p hsa-miR-301a-3p hsa-miR-301b-3p hsa-miR-3117-5p hsa-miR-324-5p hsa-miR-331-3p hsa-miR-3666 hsa-miR-376c-3p hsa-miR-423-3p hsa-miR-4260
hsa-miR-4295 hsa-miR-4504 hsa-miR-454-3p hsa-miR-499a-5p hsa-miR-5191 hsa-miR-550a-3p hsa-miR-572 hsa-miR-6074 hsa-miR-6078 hsa-miR-615-3p hsa-miR-651-3p hsa-miR-653-5p hsa-miR-6802-5p hsa-miR-92a-3p
